# NFATC4 (nuclear factor of activated T cells 4)

Organism: Homo sapiens
Source: ChEA3 tissue library, lymphatic
Content: genes co-expressed with the factor in samples of this tissue

Co-expressed genes (300):
COL16A1, COL6A1, TEAD3, TCIM, COL6A2, RBPMS, OBSL1, AEBP1, TPSG1, TNS2, F10, MXRA8, FSTL3, CACNA1H, EGFL8, SLC25A25, CPE, DMPK, EFEMP2, ITGA7, C1R, AQP1, PROS1, BDH2, NHERF2,
MTMR9LP, NNMT, CYGB, CD248, CYTH2, PRRT1, C11orf96, BCAM, HSPB8, SERPING1, ZNF703, LRP3, TSPAN8, MAOB, C1S, CUEDC1, SYNDIG1, ARHGEF10L, TGFB3, PCDHGC3, BOC, NME4, LURAP1L, ACSS3, ALS2CL,
SOD3, FBLN2, PGRMC1, SHC2, RND3, ALDH2, SLC26A10P, MATCAP1, MAP6, C1QTNF1, MATN4, MT1E, TBX15, LMX1A, RBPMS2, RDH5, BCL2L2, ECM2, SLC47A1P1, ENTPD2, HSF4, ANKRD29, SMOC2, GAS6, ACKR3,
SCN4B, CASKIN2, ADAM33, MT1X, SDC2, PKDCC, RTL5, COL5A3, PDLIM7, COPZ2, TPM2, PLXNB1, SCARA5, CCDC3, CTIF, ID4, FAM20C, SLC25A23, HNMT, FAM43B, MRAS, OAT, ADH1B, GASK1A, AOC3,
SRF, DACT1, FZD7, QTRT1, LCAT, SLIT3, CFI, DIO2, LUM, MAP3K6, LTBP4, TNXB, HMG20B, RASD1, SORBS1, ADH5, CSRP2, AKR1C2, KANK2, RFNG, ACOX2, MT1JP, PLK5, CRACR2B, DVL1,
CST3, RPSAP70, AOC4P, IFT43, TLE2, ITIH5, NENF, ALDH1B1, PHYHIP, DEPP1, PDGFRB, DRC4, ZNF219, TPPP, PDE1C, MMP23A, ASAP3, MT1A, PNPLA2, DOK4, EDNRA, IER5L, INF2, SEMA3B, TMEM74,
OLFML2B, PARM1, C6, BDKRB1, CEP170B, NRBP2, VASN, GADD45B, HCFC1R1, SMARCD3, IDUA, HRC, KCNS3, CDC42EP1, ERRFI1, VEGFB, PLPP3, TP53INP2, NFIX, MFAP4, INAFM1, EGR1, KAT2A, CRYAB, ADGRA2,
PPT2, LHFPL6, THY1, ADCY5, EPHX1, ELN, CPXM2, EDIL3, NR4A1, HEY2, ISLR, PPARGC1A, MAFK, FSTL1, KIFC3, FST, PI15, CTSK, CNTFR, PRKACA, ASPN, MIDN, ATF4, ZCCHC24, HSPB6,
BCL3, UBAC1, MSRB2, CRTAP, HSD17B3, EPDR1, MMP28, C1orf198, SPARCL1, IGFBP5, CNOT12, DIP2C, PDLIM1, DAP, ALAD, CEBPB, SLC25A4, SGCD, ATP1A2, DPM3, SLC66A2, NAXD, C1QTNF4, RASL12, AC018638.1,
FMOD, MYOCD, PGRMC2, LGALSL, GLT8D2, GAS1, PRELP, GPD1, CREB3L1, TMOD1, DPT, RING1, OLFML3, NOTCH4, CYP2C8, MGP, HMGCLL1, SLCO1C1, HSPB2, PDLIM3, THBS4, SLC7A2, GSTA4, TNFAIP2, GNPTG,
PDZRN3, MN1, IRAG1, ZFAND5, CHMP4B, H1-9P, CCL15-CCL14, NLGN2, MPP3, PODN, MT-CO3, SFRP1, AC138969.4, MGLL, FBXO31, DOK5, NEXN, HPSE2, OSR1, MYLK, STBD1, LIMS2, SLC6A8, TM4SF4, CYP4F24P,
PXDC1, PPP1R12C, JPH2, DNAJB5, RXRG, PCBP4, KLF4, ARHGEF15, COL27A1, PID1, ZNF503, SELENOW, ANO1, NOL3, SLC12A4, MYOM1, FAM47E-STBD1, HMCN2, PLAC9, MMP2, ECI1, NGEF, LRRC4B, ZDHHC11B, NBL1
